microRNA set: xenobiotic transport (GO:0042908)
Species: Homo sapiens
Database: miEAA, GO Annotations indirect mature

microRNAs (496):
hsa-let-7a-5p, hsa-let-7b-5p, hsa-miR-1-3p, hsa-miR-1199-3p, hsa-miR-122-5p, hsa-miR-1224-3p, hsa-miR-1226-5p, hsa-miR-1227-5p, hsa-miR-1229-3p, hsa-miR-1237-3p, hsa-miR-1237-5p, hsa-miR-124-3p, hsa-miR-1249-5p, hsa-miR-1255a, hsa-miR-1255b-5p, hsa-miR-125a-3p, hsa-miR-125b-5p, hsa-miR-126-3p, hsa-miR-1260a, hsa-miR-1260b, hsa-miR-1264, hsa-miR-1272, hsa-miR-1273h-3p, hsa-miR-1273h-5p, hsa-miR-1275,
hsa-miR-1285-3p, hsa-miR-129-5p, hsa-miR-1291, hsa-miR-1292-5p, hsa-miR-1295a, hsa-miR-1297, hsa-miR-1298-5p, hsa-miR-1304-5p, hsa-miR-1307-3p, hsa-miR-130a-3p, hsa-miR-130b-3p, hsa-miR-130b-5p, hsa-miR-132-5p, hsa-miR-1321, hsa-miR-1322, hsa-miR-1323, hsa-miR-134-5p, hsa-miR-1343-5p, hsa-miR-140-3p, hsa-miR-145-5p, hsa-miR-147a, hsa-miR-148a-3p, hsa-miR-148b-3p, hsa-miR-149-3p, hsa-miR-1539,
hsa-miR-15a-5p, hsa-miR-15b-5p, hsa-miR-16-5p, hsa-miR-181a-2-3p, hsa-miR-181d-3p, hsa-miR-1825, hsa-miR-1827, hsa-miR-183-5p, hsa-miR-184, hsa-miR-185-3p, hsa-miR-185-5p, hsa-miR-186-5p, hsa-miR-188-3p, hsa-miR-188-5p, hsa-miR-18a-5p, hsa-miR-1908-5p, hsa-miR-1914-3p, hsa-miR-192-5p, hsa-miR-193a-3p, hsa-miR-193b-3p, hsa-miR-194-3p, hsa-miR-195-5p, hsa-miR-197-3p, hsa-miR-1976, hsa-miR-199a-5p,
hsa-miR-199b-5p, hsa-miR-200a-3p, hsa-miR-205-3p, hsa-miR-206, hsa-miR-20a-5p, hsa-miR-21-5p, hsa-miR-212-5p, hsa-miR-214-3p, hsa-miR-218-5p, hsa-miR-219b-5p, hsa-miR-22-3p, hsa-miR-221-3p, hsa-miR-222-3p, hsa-miR-223-3p, hsa-miR-224-5p, hsa-miR-23a-3p, hsa-miR-23a-5p, hsa-miR-23b-3p, hsa-miR-23b-5p, hsa-miR-24-1-5p, hsa-miR-24-2-5p, hsa-miR-24-3p, hsa-miR-2467-3p, hsa-miR-26a-5p, hsa-miR-26b-5p,
hsa-miR-28-5p, hsa-miR-296-3p, hsa-miR-296-5p, hsa-miR-29b-2-5p, hsa-miR-301a-3p, hsa-miR-301b-3p, hsa-miR-3065-3p, hsa-miR-30a-5p, hsa-miR-30b-3p, hsa-miR-30b-5p, hsa-miR-30c-1-3p, hsa-miR-30c-2-3p, hsa-miR-30c-5p, hsa-miR-30d-5p, hsa-miR-30e-5p, hsa-miR-3122, hsa-miR-3123, hsa-miR-3126-5p, hsa-miR-3133, hsa-miR-3135a, hsa-miR-3136-3p, hsa-miR-3139, hsa-miR-3144-5p, hsa-miR-3148, hsa-miR-3150a-3p,
hsa-miR-3154, hsa-miR-3155a, hsa-miR-3155b, hsa-miR-3156-3p, hsa-miR-3166, hsa-miR-3173-3p, hsa-miR-3175, hsa-miR-3177-5p, hsa-miR-3179, hsa-miR-3180, hsa-miR-3180-3p, hsa-miR-3180-5p, hsa-miR-3184-5p, hsa-miR-3187-3p, hsa-miR-3187-5p, hsa-miR-3189-3p, hsa-miR-3192-5p, hsa-miR-3196, hsa-miR-3199, hsa-miR-3202, hsa-miR-326, hsa-miR-329-3p, hsa-miR-330-5p, hsa-miR-335-5p, hsa-miR-338-3p,
hsa-miR-339-5p, hsa-miR-33a-5p, hsa-miR-33b-5p, hsa-miR-342-3p, hsa-miR-345-5p, hsa-miR-361-3p, hsa-miR-3611, hsa-miR-3612, hsa-miR-3614-3p, hsa-miR-3616-3p, hsa-miR-3619-5p, hsa-miR-362-3p, hsa-miR-3622a-3p, hsa-miR-3622b-3p, hsa-miR-3650, hsa-miR-3661, hsa-miR-3664-3p, hsa-miR-3666, hsa-miR-3689a-3p, hsa-miR-3689b-3p, hsa-miR-3689c, hsa-miR-3689d, hsa-miR-378a-5p, hsa-miR-381-3p, hsa-miR-383-3p,
hsa-miR-3911, hsa-miR-3913-5p, hsa-miR-3925-5p, hsa-miR-3929, hsa-miR-3934-3p, hsa-miR-3934-5p, hsa-miR-3937, hsa-miR-3940-5p, hsa-miR-3941, hsa-miR-3960, hsa-miR-409-5p, hsa-miR-423-5p, hsa-miR-4254, hsa-miR-4260, hsa-miR-4264, hsa-miR-4266, hsa-miR-4267, hsa-miR-4270, hsa-miR-4271, hsa-miR-4275, hsa-miR-4279, hsa-miR-4285, hsa-miR-4291, hsa-miR-4295, hsa-miR-4300,
hsa-miR-4301, hsa-miR-4302, hsa-miR-4306, hsa-miR-4308, hsa-miR-4323, hsa-miR-4330, hsa-miR-4421, hsa-miR-4434, hsa-miR-4435, hsa-miR-4436a, hsa-miR-4441, hsa-miR-4443, hsa-miR-4445-3p, hsa-miR-4465, hsa-miR-4467, hsa-miR-4471, hsa-miR-4475, hsa-miR-4476, hsa-miR-4478, hsa-miR-4481, hsa-miR-4488, hsa-miR-4494, hsa-miR-449b-3p, hsa-miR-4507, hsa-miR-450a-1-3p,
hsa-miR-4510, hsa-miR-4515, hsa-miR-4516, hsa-miR-452-3p, hsa-miR-4525, hsa-miR-4530, hsa-miR-4531, hsa-miR-454-3p, hsa-miR-4639-3p, hsa-miR-4644, hsa-miR-4649-3p, hsa-miR-4650-5p, hsa-miR-4655-5p, hsa-miR-466, hsa-miR-4663, hsa-miR-4665-5p, hsa-miR-4667-5p, hsa-miR-4668-5p, hsa-miR-4672, hsa-miR-4675, hsa-miR-4680-5p, hsa-miR-4682, hsa-miR-4687-5p, hsa-miR-4690-5p, hsa-miR-4691-3p,
hsa-miR-4697-3p, hsa-miR-4697-5p, hsa-miR-4700-3p, hsa-miR-4700-5p, hsa-miR-4701-5p, hsa-miR-4704-3p, hsa-miR-4706, hsa-miR-4711-5p, hsa-miR-4716-3p, hsa-miR-4722-3p, hsa-miR-4722-5p, hsa-miR-4723-5p, hsa-miR-4725-3p, hsa-miR-4728-5p, hsa-miR-4730, hsa-miR-4734, hsa-miR-4739, hsa-miR-4741, hsa-miR-4745-5p, hsa-miR-4747-5p, hsa-miR-4749-5p, hsa-miR-4753-3p, hsa-miR-4755-3p, hsa-miR-4756-5p, hsa-miR-4758-3p,
hsa-miR-4768-3p, hsa-miR-4771, hsa-miR-4779, hsa-miR-4781-5p, hsa-miR-4789-3p, hsa-miR-4796-3p, hsa-miR-4797-5p, hsa-miR-484, hsa-miR-485-5p, hsa-miR-491-5p, hsa-miR-493-3p, hsa-miR-499b-5p, hsa-miR-5000-3p, hsa-miR-5008-5p, hsa-miR-500b-3p, hsa-miR-5010-5p, hsa-miR-504-3p, hsa-miR-513b-3p, hsa-miR-514a-5p, hsa-miR-515-5p, hsa-miR-5186, hsa-miR-5187-5p, hsa-miR-5189-5p, hsa-miR-518d-5p, hsa-miR-518e-5p,
hsa-miR-518f-5p, hsa-miR-5194, hsa-miR-5195-3p, hsa-miR-5195-5p, hsa-miR-5196-5p, hsa-miR-5197-3p, hsa-miR-519a-5p, hsa-miR-519b-5p, hsa-miR-519c-5p, hsa-miR-519d-5p, hsa-miR-519e-5p, hsa-miR-520c-5p, hsa-miR-520d-5p, hsa-miR-520g-5p, hsa-miR-522-5p, hsa-miR-523-5p, hsa-miR-524-5p, hsa-miR-526a-5p, hsa-miR-532-3p, hsa-miR-542-3p, hsa-miR-545-3p, hsa-miR-548ag, hsa-miR-548ai, hsa-miR-548al, hsa-miR-548an,
hsa-miR-548ba, hsa-miR-548c-3p, hsa-miR-548o-3p, hsa-miR-548s, hsa-miR-551b-5p, hsa-miR-5571-3p, hsa-miR-5582-3p, hsa-miR-5582-5p, hsa-miR-5584-5p, hsa-miR-5591-5p, hsa-miR-5693, hsa-miR-5695, hsa-miR-5698, hsa-miR-5699-3p, hsa-miR-570-5p, hsa-miR-5700, hsa-miR-5703, hsa-miR-574-5p, hsa-miR-586, hsa-miR-588, hsa-miR-595, hsa-miR-598-3p, hsa-miR-603, hsa-miR-604, hsa-miR-6085,
hsa-miR-610, hsa-miR-612, hsa-miR-6127, hsa-miR-6129, hsa-miR-6130, hsa-miR-6133, hsa-miR-615-3p, hsa-miR-6165, hsa-miR-619-5p, hsa-miR-625-5p, hsa-miR-626, hsa-miR-631, hsa-miR-634, hsa-miR-636, hsa-miR-637, hsa-miR-640, hsa-miR-647, hsa-miR-648, hsa-miR-6499-3p, hsa-miR-650, hsa-miR-6506-5p, hsa-miR-6509-3p, hsa-miR-651-5p, hsa-miR-6510-5p, hsa-miR-6512-3p,
hsa-miR-6513-3p, hsa-miR-6513-5p, hsa-miR-6515-5p, hsa-miR-652-3p, hsa-miR-658, hsa-miR-663a, hsa-miR-665, hsa-miR-671-5p, hsa-miR-6720-5p, hsa-miR-6721-5p, hsa-miR-6724-5p, hsa-miR-6726-5p, hsa-miR-6727-3p, hsa-miR-6728-5p, hsa-miR-6731-5p, hsa-miR-6734-5p, hsa-miR-6738-5p, hsa-miR-6747-3p, hsa-miR-6754-5p, hsa-miR-6755-3p, hsa-miR-6755-5p, hsa-miR-6757-5p, hsa-miR-6760-5p, hsa-miR-6762-3p, hsa-miR-6763-5p,
hsa-miR-6768-5p, hsa-miR-6770-3p, hsa-miR-6773-5p, hsa-miR-6777-5p, hsa-miR-6778-3p, hsa-miR-6779-5p, hsa-miR-6780a-5p, hsa-miR-6780b-5p, hsa-miR-6781-5p, hsa-miR-6784-5p, hsa-miR-6785-5p, hsa-miR-6786-3p, hsa-miR-6787-3p, hsa-miR-6787-5p, hsa-miR-6788-5p, hsa-miR-6790-3p, hsa-miR-6791-3p, hsa-miR-6794-5p, hsa-miR-6797-5p, hsa-miR-6799-5p, hsa-miR-6805-5p, hsa-miR-6808-5p, hsa-miR-6813-5p, hsa-miR-6816-5p, hsa-miR-6820-5p,
hsa-miR-6821-3p, hsa-miR-6821-5p, hsa-miR-6823-5p, hsa-miR-6825-5p, hsa-miR-6828-5p, hsa-miR-6829-3p, hsa-miR-6829-5p, hsa-miR-6834-5p, hsa-miR-6836-3p, hsa-miR-6839-3p, hsa-miR-6846-3p, hsa-miR-6846-5p, hsa-miR-6848-5p, hsa-miR-6851-3p, hsa-miR-6851-5p, hsa-miR-6853-5p, hsa-miR-6854-5p, hsa-miR-6856-3p, hsa-miR-6860, hsa-miR-6867-5p, hsa-miR-6869-5p, hsa-miR-6870-5p, hsa-miR-6875-5p, hsa-miR-6876-5p, hsa-miR-6877-5p,
hsa-miR-6879-3p, hsa-miR-6882-3p, hsa-miR-6883-5p, hsa-miR-6884-5p, hsa-miR-6888-5p, hsa-miR-6889-5p, hsa-miR-6890-3p, hsa-miR-6891-5p, hsa-miR-6893-5p, hsa-miR-7-5p, hsa-miR-708-5p, hsa-miR-7106-5p, hsa-miR-7111-5p, hsa-miR-7155-3p, hsa-miR-7155-5p, hsa-miR-7160-3p, hsa-miR-7160-5p, hsa-miR-7515, hsa-miR-761, hsa-miR-764, hsa-miR-765, hsa-miR-766-3p, hsa-miR-769-5p, hsa-miR-7847-3p, hsa-miR-7851-3p,
hsa-miR-7977, hsa-miR-8052, hsa-miR-8059, hsa-miR-8062, hsa-miR-8072, hsa-miR-8085, hsa-miR-8089, hsa-miR-8485, hsa-miR-873-3p, hsa-miR-873-5p, hsa-miR-887-5p, hsa-miR-9-5p, hsa-miR-920, hsa-miR-92a-3p, hsa-miR-92b-3p, hsa-miR-92b-5p, hsa-miR-935, hsa-miR-939-5p, hsa-miR-940, hsa-miR-9500, hsa-miR-98-5p
